ectodermal dysplasia and immune deficiency
Homo sapiens, Rat Genome Database disease ontology annotations

An ectodermal dysplasia syndrome that is characterized by signs of ectodermal dysplasia (sparse hair, abnormal or missing teeth, decrease or absent sudation), typical facial features (protruding forehead, wrinkles under the eyes, characteristic periorbital hyperpigmentation), and immunodeficiency.

Identifier: DOID:0081077
Synonyms: Anhidrotic ectodermal dysplasia with immune deficiency; Ectodermal Dysplasia and Immunodeficiency; Ectodermal dysplasia, hypohidrotic, with immune deficiency; EDA-ID; HED-ID; Hypohidrotic Ectodermal Dysplasia, with Immune Deficiency
Parent terms: is a hypohidrotic ectodermal dysplasia; is a primary immunodeficiency disease
Child terms with annotated genes: ectodermal dysplasia and immunodeficiency 1 (1); ectodermal dysplasia and immunodeficiency 2 (1)
Evidence codes: EXP inferred from experiment; IAGP association of genotype and phenotype

Genes annotated directly (1):
- IKBKG (inhibitor of nuclear factor kappa B kinase regulatory subunit gamma): EXP from CTD; IAGP from ClinVar; IAGP from ClinVar PMID:15229184; 2 more

Further genes annotated to more specific terms (1):
NFKBIA
